# IRX2 (iroquois homeobox 2)

Organism: Homo sapiens
Source: ChEA3 tissue library, endocrine glands
Content: genes co-expressed with the factor in samples of this tissue

Co-expressed genes (300):
PIAS3, GOLT1A, CCDC169-SOHLH2, TMEM74, LAMP1, DND1P1, NECTIN2, RP11-686D22.7, FAM131B, VAMP7, SMG5, UCN, FOXD4, EIF3A, WASHC5, KISS1, MCIDAS, BBC3, NFATC1, HDGF, ASS1P12, GNL3LP1, ARL8A, CALHM4, GGN,
CANT1, MSANTD3, ERLN, BAIAP2L2, SNX25P1, WASHC2C, KLRC3, ALCAM, FOXD4L6, EPOP, RP11-697E2.7, RAB3GAP1, ATP6V1H, RP11-761B3.1, NPTN, IRX2-DT, PABPC1, RP11-365D23.2, TGFBR3L, ATF4, TAB2, MTMR1, ST13P21, OSGIN2, SLC25A44,
FBXO28, PAQR6, RP11-1281K21.1, DCDC2C, PKN3, SF3B4, RP11-187C18.3, DUSP8, SCRIB, IL31RA, PPRC1, TNFRSF10D, SLCO1B3, CLCA3P, AC125634.1, CAPG, PIP5K1A, C8orf88, KDM5C, OR10V2P, ILDR2, GBF1, MARK4, STK26, CPNE7,
SLC36A1, MIA2, RP11-20I23.3, WASHC2A, SRRM5, GAREM2, KRT80, FOXD4L1, PHLDA3, GRIN1, CTB-60B18.10, ASAP1, RP1-102G20.2, REXO4, SCRN1, MRPL9, ATP6V1C1, RP13-608F4.5, TEAD4, PERP, OR2L2, SHC2, VANGL2, RP11-686D22.3, NLGN1,
UBE2Q1, PEA15, PALM3, C12orf75, RP11-603B24.2, BICDL2, HKDC1, WAC, NXPE2, TEAD2, FLII, NHLH1, FXR1, ASIC1, TEAD3, ASXL2, RAB7A, NUDT17, AMOT, CEMIP2, TEAD1, CD151, USP43, ABRAXAS2, ABCA12,
EHF, TIGD3, LZTS1, POMZP3, NUTM2E, SLC23A1, BAX, TOMM40L, LL0XNC01-240C2.1, CICP16, PDGFC, ESPN, RP11-463D19.2, SHBG, DPY19L2P5, AP001331.1, CRACD, TRPV4, SRSF3, SERTAD4, U2AF2, ZSWIM8, CNTF, PRPS1P2, RAB5CP2,
UAP1L1, LEPROT, HIRIP3, UBR5, PLEKHA3P1, TNKS2, CNTROB, SLC39A1, RP11-119H12.4, UBQLN4, CHN1, OGFOD1P1, SAP18P3, OR2L13, MICALL1, SNX16, FXYD2, MTCO1P4, SHROOM3, EPHA6, DVL2, VARS1, S100A16, TMEM183A, MICU1,
ZNF79, WNT5B, RB1CC1, GBA1, MELTF, SNX8, FAM168B, PRRC2A, SINHCAF, AIDA, POU1F1, ABCF1, GDI1, PLPPR3, LGALS8, EEF1A2, EIF2B5, HLA-K, ENTREP2, DNLZ, CATSPERQ, PRDM4, MTND1P5, RIMOC1, RP11-430G17.1,
SLC10A5, RP11-45M22.4, ADAM11, RP1-186E20.1, CIZ1, CBX8, CEP162, MTFR2, ADAM9, PHC1P1, SPAG1, SMC3, EID2, SPATA2, LAMA3, ALOXE3, PSMD3, TRHR, PIEZO1, RP11-1166P10.1, METTL18, RNF6, TMEM185B, DMRTA1, TNFRSF10B,
VASP, SLC4A2, GBX2, CTD-2033A16.2, RHBDF1, GLYR1, ATP5PBP5, LATS2, SACK1G, ARSL, RFK, TP53INP1, GPR160, RC3H2, RP1-13D10.2, ANXA11, RELB, PIGCP1, VPS35, OSCAR, CIAO2AP2, SLCO1B7, RP11-456P18.2, RP11-989E6.13, ZC3H3,
RAB3GAP2, S100A11, RRAS2, UBN1, SNORC, BMI1, TMTC4, APOBEC4, PRR18, RHOV, RP11-407N17.3, TEX14BP, TGIF2P1, ZYX, TMEM54, TNFRSF18, SYNDIG1L, ARHGAP23, CHM, PPP1R26, TIGD4, OR7E14P, PLK2, KIDINS220, TEX13D,
GPR39, SPDEF, ZDHHC5, SCAF1, ACVR1B, RP11-435F17.3, UBALD2, FAM50A, QSOX2, MYO1C, PLEKHF1, MBP, STPG3, VCL, UBTD1, PUF60, AFF4, WWP1, SLFN12, RAB15, F12, ABCG4, HCFC1, CAMSAP2, TAS2R10
